auditory epithelial support cell
Danio rerio, FishEnrichr library Anatomy GeneRIF Predicted zscore

Set type: genes predicted for the term from their co-expression with genes already linked to it

Genes (48):
akap12b, alcamb, apela, atp2b1a, bmp2b, chd7, crabp2b, ctcf, ddx27, ddx39ab, dvl2, etv4, fbl, fgf10a, fgf10b, fgf3, fzd7b, gdf3, gfi1aa, gpc4, hdac1, her5, irx7, itga5, kif5ba,
klf17, med24, metap2b, nanog, otol1a, pou5f3, rac1a, rbmx, sae1, sall4, sfrp1a, smarca4a, snai1a, sox3, stm, tbx16, tdgf1, tmc2a, tp53, uhrf1, vangl2, vox, wnt8-2
